microRNA set: CCUUGGC
Species: Sus scrofa
Database: miEAA, miRBase Seed family mature

microRNAs (1):
- ssc-miR-212
